Gene list: Leukomalacia
Species: Homo sapiens
Database: Enrichr library Rare Diseases GeneRIF Gene Lists
Set type: genes associated with a disease
Resource: https://www.ncbi.nlm.nih.gov/gene/about-generif

Genes (29):
MYT1 TF F13A1 FAS F7 IL6R ACE SLC1A2 CASP3 NOS2 FASLG LTA IL1B IL10 ALOX15 IL18 TNF IL1RN GRM1 F5 COL4A1 IGF1 NRG1 IL6 F2
IL2 MBL2 PDHA1 EPO
